negative regulation of lipid catabolic process
Mus musculus, Gene Ontology annotations

Any process that stops, prevents, or reduces the frequency, rate or extent of the chemical reactions and pathways resulting in the breakdown of lipids.

Identifier: GO:0050995
Synonyms: down regulation of lipid catabolic process; down-regulation of lipid catabolic process; downregulation of lipid catabolic process; negative regulation of lipid breakdown; negative regulation of lipid catabolism; negative regulation of lipid degradation
Parent terms: is a negative regulation of catabolic process; is a negative regulation of lipid metabolic process; is a regulation of lipid catabolic process
Regulates: negatively regulates lipid catabolic process
Child terms with annotated genes: negative regulation of triglyceride catabolic process (9); negative regulation of phosphatidylcholine catabolic process (1); negative regulation of fatty acid beta-oxidation (6)
Aspect: biological process
Evidence codes: IBA biological aspect of ancestor; IDA direct assay; IEA electronic annotation; IMP mutant phenotype; ISO sequence orthology; ISS sequence or structural similarity

Genes annotated directly (13):
- Acacb (acetyl-Coenzyme A carboxylase beta): involved in, IMP (occurs in adipocyte) PMID:15677334
- Adora1 (adenosine A1 receptor): involved in, ISO; IEA
- Alk (anaplastic lymphoma kinase): involved in, IMP PMID:32442405
- Apoc1 (apolipoprotein C-I): involved in, IBA; IEA; ISO
- Bscl2 (BSCL2 lipid droplet biogenesis associated, seipin): involved in, IMP PMID:22269949
- Cidea (cell death-inducing DNA fragmentation factor, alpha subunit-like effector A): involved in, IMP PMID:12910269; IEA; ISO
- Cidec (cell death-inducing DFFA-like effector c): involved in, IDA PMID:22144693; IDA PMID:23481402; IEA; ISO
- Crtc3 (CREB regulated transcription coactivator 3): acts upstream of or within, IMP (negatively regulates lipid catabolic process) PMID:21164481; IMP (occurs in white fat; negatively regulates lipid catabolic process) PMID:21164481
- Fmc1 (formation of mitochondrial complex V assembly factor 1): acts upstream of or within, IDA PMID:25912136
- Hcar1 (hydrocarboxylic acid receptor 1): involved in, IDA PMID:19047060; IEA; ISO
- Hcar2 (hydroxycarboxylic acid receptor 2): involved in, ISS; ISO; IEA
- Plin5 (perilipin 5): involved in, IDA PMID:21885430
- Prkaa1 (protein kinase, AMP-activated, alpha 1 catalytic subunit): involved in, IDA PMID:15878856

Genes annotated directly: involved in, IEA; ISO (5):
Apoa2, Adra2a, Tnf, Endou, Il1b

Genes annotated directly: involved in, ISO (6):
Apoc3 Gimap3 Gimap5 Ins1 Ins2 Pde3b

Further genes annotated to more specific terms (10):
Akt1, Pik3cg, Plin1, Mfsd2a, Etfbkmt, Sorl1, Cnr1, Gpld1, Pak4, Ppp1ca
